# HP_REDUCED_PROGRESSIVE_SPERM_MOTILITY

Organism: Homo sapiens
Source: MSigDB 2026.2.Hs, Human Phenotype Ontology

Reduced progressive sperm motility. A reduced proportion of sperm that move in a straight line or large circles; alternatively, an increased proportion of sperm that move in tight circles or in some other non-linear fashion. [PMID:8957699]

Members (27):
AK9, AKAP3, ARMC12, BRWD1, CCDC146, CCIN, CFAP45, CFAP54, CFAP57, CFAP61, CYLC1, DNAH10, DNAH12, DNAH7, DNALI1, DNHD1, DRC1, FBXO43, IFT74, LRRC23, RPL10L, SPACA1, SSX1, STK33, TEKT3,
USP26, WDR19

Exact source: HP:0034011
